Disease: ARRHYTHMOGENIC CARDIOMYOPATHY WITH VARIABLE ECTODERMAL ABNORMALITIES
Species: Rattus norvegicus
Database: Rat Genome Database disease ontology annotations
Description: This disease is characterized by severe dilated cardiomyopathy resulting in death or cardiac transplantation in childhood. Various ectodermal abnormalities may be present in patients.
Identifier: DOID:9006177
Synonyms: ARCME; PPP1R13L-RELATED DISORDER
Parent terms: is a cardiomyopathy
Evidence codes: ISO sequence orthology

Genes annotated directly (1):
- Ppp1r13l (protein phosphatase 1, regulatory subunit 13 like): ISO from OMIM; ISO from ClinVar PMID:25741868
